TBA (M229)
Homo sapiens, Blood transcription modules (Li and others, 2014)

Genes (11):
- AEBP2 (AE binding protein 2)
- BMI1 (BMI1 proto-oncogene, polycomb ring finger)
- CAND1 (cullin associated and neddylation dissociated 1)
- CCNC (cyclin C)
- CDKN2AIP (CDKN2A interacting protein)
- CRY1 (cryptochrome circadian regulator 1)
- DYNLT3 (dynein light chain Tctex-type 3)
- MAPK6 (mitogen-activated protein kinase 6)
- MIER3 (MIER family member 3)
- PTBP2 (polypyrimidine tract binding protein 2)
- RAB18 (RAB18, member RAS oncogene family)
